autosomal dominant mutilating palmoplantar keratoderma with periorificial keratotic plaques
Caenorhabditis elegans, Alliance of Genome Resources disease annotations

A mutilating palmoplantar keratoderma with periorificial keratotic plaques that has material basis in heterozygous mutation in the TRPV3 gene on chromosome 17p13.2.

Identifier: DOID:0112013
Synonyms: autosomal dominant Olmsted syndrome; mutilating palmoplantar keratoderma with periorificial keratotic plaques 1; OLMS1; Olmsted syndrome 1; PPKM1
Parent terms: is a autosomal dominant disease; is a mutilating palmoplantar keratoderma with periorificial keratotic plaques
Evidence codes: IEA electronic annotation

Associated genes (4):
- ocr-1 (ANK_REP_REGION domain-containing protein;Ion transport domain-containing protein): implicated via orthology, IEA based on TRPV3 (Hsa)
- ocr-2 (Ion transport domain-containing protein): implicated via orthology, IEA based on TRPV3 (Hsa)
- ocr-4 (Ion transport domain-containing protein): implicated via orthology, IEA based on TRPV3 (Hsa)
- osm-9 (Ion transport domain-containing protein): implicated via orthology, IEA based on TRPV3 (Hsa)
